TMEM120A (Homo sapiens): relations recorded in MSigDB transcription factor motif sets

TMEM120A has its expression controlled by HNF4A; PPARA [PMID 19710929].